# neuron projection development

Organism: Canis lupus familiaris
Source: Gene Ontology annotations
Aspect: biological process
Evidence codes: IBA biological aspect of ancestor; IEA electronic annotation; ISS sequence or structural similarity

The process whose specific outcome is the progression of a neuron projection over time, from its formation to the mature structure. A neuron projection is any process extending from a neural cell, such as axons or dendrites (collectively called neurites).

Genes annotated directly (4):
- RAB13 (RAB13, member RAS oncogene family): involved in, ISS
- RAPGEF2 (Rap guanine nucleotide exchange factor 2): involved in, ISS; IBA
- RAB11A (RAB11A, member RAS oncogene family): involved in, ISS; IEA
- MYOC (myocilin): involved in, ISS; IEA

Genes annotated directly: involved in, IEA (44):
MAPT, SH3GL2, POU4F1, GPM6B, LAMA1, MICALL1, LAMB1, EPHA8, STMN1, PRMT1, IL6, APOE, VAPA, OPHN1, ZFYVE27, NTRK1, A0A8I3NJU0, PSD, LRP12, WASF1, PDZD8, FAT3, AGER, ULK1, EDN1,
ADCYAP1, FLRT3, EDNRA, MAP1B, TOR1A, ADGRF1, UHMK1, DOCK7, GSK3B, CAMSAP3, RB1, RAB35, PLP1, LGI1, CAMSAP2, PPP1R9A, ATCAY, CAMSAP1, DIAPH1

Genes annotated directly: involved in, IBA (14):
- LOC119864770 (neurturin)
- PTPRG (protein tyrosine phosphatase receptor type G)
- RAPGEF6 (Rap guanine nucleotide exchange factor 6)
- DCHS2 (dachsous cadherin-related 2)
- ALCAM (activated leukocyte cell adhesion molecule)
- GDNF (glial cell derived neurotrophic factor)
- PSPN (persephin)
- NRTN (neurturin)
- STMND1 (stathmin domain containing 1)
- PTPRZ1 (protein tyrosine phosphatase receptor type Z1)
- NEDD4L (NEDD4 like E3 ubiquitin protein ligase)
- LONRF2 (LON peptidase N-terminal domain and ring finger 2)
- CDH23 (cadherin related 23)
- PTPRU (protein tyrosine phosphatase receptor type U)

Genes annotated directly: involved in, IBA; IEA (20):
- ATXN10 (ataxin 10)
- CDNF (cerebral dopamine neurotrophic factor)
- DTNBP1 (dystrobrevin binding protein 1)
- FRY (FRY microtubule binding protein)
- FRYL (FRY like transcription coactivator)
- GPM6A (glycoprotein M6A)
- GPRIN1 (G protein regulated inducer of neurite outgrowth 1)
- GPRIN3 (GPRIN family member 3)
- LOC119865728 (stathmin-3-like)
- MANF (mesencephalic astrocyte derived neurotrophic factor)
- MAP2 (microtubule associated protein 2)
- MAP4 (microtubule associated protein 4)
- NCDN (neurochondrin)
- NEDD4 (NEDD4 E3 ubiquitin protein ligase)
- PPP1R9B (protein phosphatase 1 regulatory subunit 9B)
- PRICKLE1 (prickle planar cell polarity protein 1)
- SAMD14 (sterile alpha motif domain containing 14)
- STMN2 (stathmin 2)
- STMN3 (stathmin 3)
- STMN4 (stathmin 4)

Further genes annotated to more specific terms (280):
SLITRK1, NTF4, SLITRK6, CELSR3, PLS1, GHRL, DBNL, NRP2, CNTN3, COBL, PTK7, UNC5B, FOXB1, EPHA4, SDK2, OLIG2, SEMA3C, NREP, EFNA1, RTN4, NRN1L, SLITRK2, EPHB4, B4GALT5, EFNB1,
CHRNA7, SLITRK4, IFT88, ATOH1, NTN3, CNTN4, CDC42, MDGA2, EPHB1, SVBP, EPHB3, SEMA6A, NEUROD1, A0A8I3RV69, SEMA6B, SLITRK5, LST1, VASP, SSNA1, DOCK10, NTN5, KLK8, IGFALS, A0A8I3Q597, SLC25A46,
NFASC, DRAXIN, BTBD3, TPRN, A0A8I3RVQ1, BHLHE22, PTPRJ, MNX1, NEUROG2, SEMA4G, ARHGAP35, SHTN1, SEMA3G, EFNA3, LAMA3, EFNB2, TENM4, OTX2, NCKAP1, NTN4, TUBB3, NRCAM, NOTCH2, SEMA3E, LRRK2,
CTTN, TRIM46, ALS2, ACTG1, L1CAM, OLIG1, NPTX1, PPP1R8, UNC5A, LRTM2, ACTL8, RAC1, DSCAM, SEMA5A, KIFBP, NEO1, NEUROG3, MYO3B, STK11, CAMK2A, NRN1, LAMC2, SLIT2, DSCAML1, ARHGEF25,
DCC, CYFIP2, ZPR1, EPHA2, CLRN2, RIC1, NEFH, TMEM106B, CNTN6, RAB3A, CNTN5, MAPK8IP2, SEMA4C, SGK1, PALLD, NFIB, SLIT3, EPHA10, RAB8A, TMEM108, SEMA3B, BRSK1, LOC119881742, EFNB3, PITPNA,
BDNF, EFNA2, PLXNA3, SPAST, NEUROD2, A0A8I3S159, MAP6, FLRT1, LRP2, ZNF365, SEMA6C, EPHB6, USH1C, CELSR2, ACTL6B, UNC5D, A0A8I3Q402, NGF, CDK5, MAP1A, NYAP1, CSPG5, PPP1R12C, A0A8I3NQL9, ATOH7,
FZD3, HMCN1, UNC5C, LAMC3, NTN1, SEMA3A, LAMB3, TENM2, APLP2, CSF1R, NTF3, PACSIN1, NTNG2, BMP7, PLPPR4, MPDZ, NEUROD6, MDGA1, NEUROG1, TAOK2, SLIT1, CDKL3, CELSR1, SEMA3F, LLPH,
SPG11, ARK2C, TUNAR, NYAP2, WNT5A, LAMC1, NELL2, NOTCH1, CNTN2, SHANK3, SPEGNB, NRP1, C9orf72, EPHB2, LOC609612, ZDHHC17, CTNNA2, ABITRAM, CTNNB1, PLXNA4, SEMA6D, NPR2, GAS7, TENM3, A0A8I3S197,
EPHA7, PHACTR1, KIF20B, OMG, DAB2IP, WHRN, SCARF1, LAMA2, NEUROD4, EPHA3, LAMB4, SCN11A, BHLHE23, APLP1, SZT2, SEMA5B, SEMA4D, ULK2, RAB10, PTPRH, MYOT, NCKAP1L, PDZD7, SEMA3D, SMN,
FAT4, DAG1, BSG, SEMA7A, SHANK1, SMO, MCF2, ROBO1, ENAH, AFG3L2, EFNA4, MYCBP2, MUSK, A0A8I3PMX5, GRXCR1, SEMA4F, APP, NPTN, ACTBL2, MAP1S, PTPRO, EFNA5, ISL2, CRTAC1, SRGAP2,
LAMB2, CHN1, CTNND2, BOC, SNX32, PLXNB1, TRIO, LHX1, ISL1, KALRN, GPR37, GRM7, C12orf57, SPAG6, RYK, NTNG1, ROBO4, CNTN1, CDK5R1, SEMA4B, GAP43, EPHA5, DCDC2, EPHA1, SLITRK3,
PLXNA1, SEMA4A, ANKRD27, SLC12A5, VPS54

Identifier: GO:0031175
Parent terms: is a plasma membrane bounded cell projection organization; part of neuron development
Child terms with annotated genes: dendrite development (38); neuron projection regeneration (5); neuron projection morphogenesis (255); inner ear receptor cell stereocilium organization (9); dendritic spine morphogenesis (8); axon development (225); neuron projection guidance (141); neuron projection fasciculation (7)
